Pallister-Hall syndrome
Mus musculus, Rat Genome Database disease ontology annotations

A syndrome that is characterized by hypothalamic hamartoma, pituitary dysfunction, central polydactyly, and visceral malformations and has material basis in autosomal dominant heterozygous mutation in the GLI3 gene on chromosome 7p14.

Identifier: DOID:9248
Synonyms: CAVE complex; Cerebroacrovisceral Early Lethality Complex; Hypothalamic Hamartoblastoma, Hypopituitarism, Imperforate Anus, and Postaxial Polydactyly; Hypothalamic Hamartoblastoma Syndrome; hypothalamic hamartoblastoma syndromes; PHS
Parent terms: is a autosomal dominant disease; is a polydactyly; is a syndrome; is a hamartoma; is a hypothalamic neoplasm; is a Multiple Abnormalities
Child terms with annotated genes: Culler-Jones syndrome (1)
Evidence codes: IAGP association of genotype and phenotype; IMP mutant phenotype; ISO sequence orthology

Genes annotated directly (1):
- Gli3 (GLI-Kruppel family member GLI3): IAGP from MouseDO; IMP PMID:11978771; ISO from OMIM; 5 more

Further genes annotated to more specific terms (1):
- Gli2 (GLI-Kruppel family member GLI2)
